Xbp1 (X-box binding protein 1)
Mus musculus, RegNetwork

Targets (9):
Crtc3, Prkx, Prkacb, Ddit3, Gmeb2, Crtc1, Prkaca, Crtc2, Ern1
